Organism: Rattus norvegicus
Source: Rat Genome Database disease ontology annotations
Evidence codes: ISO sequence orthology

Genes annotated directly (2):
- Pdgfb (platelet derived growth factor subunit B): ISO from CTD PMID:8708960
- Fgf7 (fibroblast growth factor 7): ISO from CTD PMID:11023675

Disease: Gingival Hyperplasia
Non-inflammatory enlargement of the gingivae produced by factors other than local irritation. It is characteristically due to an increase in the number of cells. (From Jablonski's Dictionary of Dentistry, 1992, p400)
Identifier: DOID:9006010
Synonyms: Gingival Hyperplasias
Parent terms: is a gingival overgrowth
